Organism: Macaca mulatta
Source: Gene Ontology annotations
Aspect: biological process
Evidence codes: IEA electronic annotation

Genes annotated directly (1):
- MTOR (mechanistic target of rapamycin kinase): involved in, IEA

Further genes annotated to more specific terms (28):
- MAML1 (mastermind like transcriptional coactivator 1)
- ALPK2 (alpha kinase 2)
- PDGFRB (platelet derived growth factor receptor beta)
- TBX18 (T-box transcription factor 18)
- MYH11 (myosin heavy chain 11)
- TBX5 (T-box transcription factor 5)
- ISL1 (ISL LIM homeobox 1)
- PDGFRA (platelet derived growth factor receptor alpha)
- TBX3 (T-box transcription factor 3)
- NOTCH1 (notch receptor 1)
- ACTN2 (actinin alpha 2)
- BMPR1A (bone morphogenetic protein receptor type 1A)
- LRRC10 (leucine rich repeat containing 10)
- NEBL (nebulette)
- NKX2-6 (NK2 homeobox 6)
- SHOX2 (SHOX homeobox 2)
- PRICKLE1 (prickle planar cell polarity protein 1)
- PLEC (plectin)
- ASB2 (ankyrin repeat and SOCS box containing 2)
- NRAP (nebulin related anchoring protein)
- JAG1 (jagged canonical Notch ligand 1)
- FHOD3 (formin homology 2 domain containing 3)
- CSRP3 (cysteine and glycine rich protein 3)
- BMP10 (bone morphogenetic protein 10)
- TTN (titin)
- CXADR (CXADR Ig-like cell adhesion molecule)
- PROX1 (prospero homeobox 1)
- HEY2 (hes related family bHLH transcription factor with YRPW motif 2)

GO term: cardiac cell development
The process whose specific outcome is the progression of a cardiac cell over time, from its formation to the mature state. A cardiac cell is a cell that will form part of the cardiac organ of an individual.
Identifier: GO:0055006
Synonyms: cardiocyte development
Parent terms: is a cell development; part of cardiocyte differentiation
Child terms with annotated genes: cardiac muscle cell development (26); cardiac vascular smooth muscle cell development (1); endocardial cushion cell development (1)
